# Thyroid Gland Follicular Adenoma

Organism: Homo sapiens
Source: Enrichr library GeDiPNet 2023
Set type: genes associated with a disease
Resource: http://gedipnet.bicnirrh.res.in/

Genes (50):
CASP10, CDKN2B, CXCL8, HPGD, PTGS2, PRDM2, MSH6, MEN1, TP53, FAS, EPOR, BRD4, IL1B, TSHR, TERT, CXCL10, CDKN1A, KRAS, IL6, TPR, CCND1, CDKN1B, CSF2, RET, ENPP2,
PIK3CA, RAP1GAP, SLC5A5, PRKCD, HIF1A, TCF7L1, EPO, AKT1, CDKN2C, PRKAR1A, PTGES2, RASGRP1, RXRA, TNF, PTEN, CCL2, PPARG, MSH3, NCOA4, PDGFA, FASLG, TPM3, BRAF, HRAS, IFNA2
